Set: ARH-77
Species: Homo sapiens
Database: Enrichr library DepMap CRISPR GeneDependency CellLines 2023
Set type: genes whose CRISPR knockout reduces the fitness of a cancer cell line
Resource: https://depmap.org/

Genes (705):
PTDSS1, VPS53, RAB5C, RBPJ, PARS2, GFM1, NDRG3, PFDN4, HLA-C, CCDC32, SPCS1, BLTP1, MRPL18, CCNT1, TRMT6, NDE1, PIAS1, MRPL54, RBIS, GET4, RABGEF1, GTPBP10, VDAC2, RRAGA, CTC1,
H2BC26, FAM50A, RARS2, DOLK, SSBP1, ARF6, TADA2A, ZNFX1, UGT1A5, ABHD17B, MYBL2, POLR1G, SYK, SMG1, NDUFB5, ADAT2, AKIRIN1, ATP13A1, PPP2R2A, C1D, MRPS6, PEDS1, TRIR, LMOD3, COQ7,
GALE, UVRAG, DCP2, GTSE1, LLPH, COCH, PITRM1, SDHAF2, CNOT7, TGIF2, SCAF1, UBE3D, TECR, RTRAF, ADIPOR2, MIOS, RPP25L, ZFX, ARF1, CXXC1, MRPL47, KLF1, CLTA, MAP3K7, FAR2,
HNRNPH3, UBE2G2, KGD4, ATAD1, PAX5, MRPL28, FAAP20, RBM10, PMM2, PPL, NMNAT1, RPS10, RAB10, RBSN, TMX1, RFK, RCN2, RNASEH2A, LAMTOR1, PCNP, RPSA, CXCL2, NCOA4, SLC25A1, YTHDF2,
EEF1A1, HNRNPA3, BATF, PSMG1, TIPRL, PPA2, CAD, GDI2, IDH3A, COX11, USP18, MAPK1IP1L, MRPL16, CYP3A43, NFATC2IP, SH3GL1, RPL6, MS4A5, LENG8, EBF1, EIF4E2, YWHAZ, QRSL1, NUCKS1, POLQ,
VPS29, CETN2, MCMDC2, LRRC37B, SNRPD3, VPS50, MRPS30, DYNC1LI1, UGP2, MITD1, DEFB129, MICOS10, WARS2, IST1, TRUB2, NDUFB1, TPRKB, TRNAU1AP, EHBP1L1, MRPL23, GPI, SEPSECS, PDCD5, SLC25A40, TSEN34,
ATP1B3, MGAT1, BARD1, TMX2, CKAP2L, CEP85, HSD17B10, CRYGD, NSMCE1, NUP37, NOA1, VPS45, GLMN, METTL1, TMEM208, AP2A1, C9orf78, RARA, MYG1, IER3IP1, EMC4, NIPBL, RALGAPB, IL10RA, SPRR1B,
ARL1, IQCB1, FIS1, SNX32, CARM1, NR2C2, SDHA, MRPS15, METTL15, CDIN1, ARPC5, EMC6, CCND2, NR2C2AP, ACSL4, UGT2B15, GCSH, H2AC8, OLA1, KLB, FLII, TAF13, RANBP1, MED10, SPAG9,
SELENOI, FUBP1, PICALM, STAT3, TEFM, COG7, RAB6A, FCGR1A, CACNG3, GMNN, KDSR, MTF1, CS, DLST, HEMK2, HSF1, CCNC, TUBD1, H2AC7, ZNF143, MDH2, COQ5, NT5C3A, SMS, MRE11,
CWF19L1, CCDC30, MSL1, AP3S1, TM9SF4, PTGES3, LCE1F, PROCA1, INTS10, MRPS27, COA5, POT1, SHC3, RAB21, RNASEK, NSFL1C, RAB11A, NME2, PRKAG2, CCDC22, HUS1, HAPSTR1, ZNF273, KRTAP4-9, MED7,
UGT3A2, VEZT, LCMT1, NAA30, PRDM10, PTP4A2, CTDNEP1, DDX19A, VPS4A, UBE2J2, SPANXN2, PEX10, KPNA2, MED13, H3C11, EMC2, ASH2L, FPGS, IKBKB, GOLT1B, FH, PAIP2, CBLL1, RGS13, ZC3H4,
CEP152, ZDHHC18, GAL3ST4, PPP3CB, PEX14, SINHCAF, GPSM3, UQCRB, SCARF1, VPS8, NFRKB, TSC2, H4C4, MBTD1, PITPNB, ZNF844, SETDB2, KAT7, TMEM167A, SELENOK, CHCHD3, CD19, RPL7L1, SLC20A1, ISYNA1,
MRPL3, GRAMD2B, USP1, ASCC3, AP3B1, DLAT, EXOC8, ANKRD11, THOC6, RBM18, ELAVL1, BET1, EXOC2, SNX1, ALAS1, KRT8, DNLZ, H4C1, ZNF222, TAFAZZIN, CAMLG, ANKRD65, PNKP, RGP1, SLC19A2,
CCDC28A, VPS16, ELMOD1, COX10, EP300, NUP35, CAB39, PIK3CD, PGM3, ASNS, SEPHS2, SLC25A25, HNRNPA1L2, COX4I1, SPANXN4, CHD8, YEATS2, CHUK, RELA, BRI3, SNTA1, NAMPT, MMGT1, CMC1, RPL21,
AP1M1, VMA21, IMMT, RPUSD4, INTS4, ATL1, CYC1, SLC10A7, COIL, CDCA3, RHOT1, COMMD3, ESCO2, RPL35A, FAM91A1, WDR48, EHMT2, SPRING1, MRPS35, WASHC3, ADAT3, YME1L1, BCS1L, PRKACA, ETNK1,
CDS2, HEATR3, MAP2K4, ATXN10, ELOF1, USP32, DARS2, LTF, FOXK1, PSMF1, RPS2, PTCD1, GGNBP2, ATIC, SLC7A1, H1-2, MED19, AURKAIP1, H3C6, SUZ12, UBE2Q1, COG6, MRPL17, WDR36, COASY,
IPPK, DLD, DRG1, GRSF1, EXOC4, PNISR, DROSHA, MRPL20, ERCC4, IMPDH2, BLOC1S6, OOEP, RBM12, REXO2, ZNF486, ME1, ARMH1, RPL15, ZFP69, KEAP1, H2BC14, EARS2, RFC1, ISG15, ICE2,
ST13, UROS, GATAD1, GPR107, NSMCE2, POM121, COG2, LIAS, RBM15, GSDMC, TBC1D23, MLX, SRI, CEPT1, FCHO1, RPRD1B, COG5, SLC25A26, PRKRIP1, CDK6, ATAD5, EEFSEC, EPS15L1, JTB, ZNF506,
HCCS, MIMS1, CYB5B, RNF31, DRAP1, KNTC1, LSM12, TXNRD1, ASPM, CD2BP2, PPP1CC, SETD5, PRORP, GART, NARS2, RAB1A, ZNHIT1, NRDC, UBR5, KDM8, PDHA1, PEX6, UNC50, SP110, CPAMD8,
STN1, MRPL11, PCDHGB1, TRAPPC13, SRPK1, XRCC2, ODR4, ATP5MJ, TAF1D, BNIP3, MCCD1, TEN1, MRPL48, MRPL40, SELENOT, ORC3, NASP, UTP14A, OXSR1, SNX6, NKAPD1, RNF168, TMEM50B, NAA38, GOSR1,
H3-4, RHOA, DHODH, RPL36A, SETD1B, CCDC77, PTAR1, GOT2, RUNX3, LIN9, UBE2V1, INTS15, BTAF1, RAB18, KRTAP5-5, COX6C, TMEM147, PPP1R21, NPM1, PI4KB, SPINK14, FLCN, NEK1, TFG, LTAP1,
MTHFD1, CNOT2, UCHL5, VPS26A, MRPL14, PPP3R1, TRAF6, IKBKG, COX19, PPP6C, BOLA3, FAM220A, RDM1, FARS2, TMEM164, KRTAP4-5, PIK3R4, OTUD4, AASDHPPT, MBTPS2, PCNT, PPCS, TOR2A, BRAP, LARS2,
EMC1, CCDC93, AMY2A, RABIF, ATP6V0E1, AARS2, WDR59, FNIP1, RRAGC, SDHB, ARNT, MRPL15, ZNF91, TRMT61A, DAXX, LAMTOR4, CMTR2, PHTF2, LAGE3, LIG1, MRPL42, RAB14, VPS54, CLCC1, CEP55,
HSD17B12, LCE2C, MRPS18B, SNRNP48, MRPL12, C1QBP, TMEM201, TSFM, JMJD6, STRIP1, DERL1, RNF40, INTS14, TBC1D20, PSTK, EIF3L, TIMM50, ITSN2, JUNB, CCL7, MRPL30, PEX1, ARMCX6, RER1, FNDC8,
GOLGA1, MRM3, HEXIM1, THAP12, RPL13A, SUCLA2, COMMD8, FBXO7, DIPK1A, HIKESHI, TACC3, RPL23A, PDCD6IP, MPHOSPH6, PFAS, DDX39A, TRMT10C, UBE2K, COX6B1, TUBE1, SHLD1, CLPB, SUMO2, PCYT2, AK2,
ADSS2, KCTD9, UQCRQ, PIK3R3, MRPL22, NKX1-2, NAA35, DMXL1, IRF4, CRIPT, SSX5, PEX3, DCPS, SHLD2, APOOL, KISS1, UMPS, MCMBP, VPS36, RBM7, EIF1AY, NDUFB6, MRPL19, DNAJB1, ADAMTS10,
CCDC12, MAPK14, SREBF1, UQCR11, STXBP3, HNRNPA2B1, MRPS2, ARPP19, MEAF6, TSC1, C16orf90, HNRNPD, TUFM, BAP1, SREBF2, STIP1, PRPF39, VPS52, INTS13, ARL5B, RAB5IF, DPY30, RAB35, UFM1, RAB7A,
WAC, GET1, DICER1, ZBTB41, COG4, RRN3, BRD2, CBFB, ARPC2, MRPS25, ARID4B, USE1, RCOR1, TKT, CNOT9, EIPR1, MATR3, MRPL13, RRP36, PEX13, CHKA, PPIH, WDR70, FBXO11, VPS39,
DAZL, ZNF217, TGFBRAP1, MRPL44, UBE2F
